# Interferon gamma signaling

Organism: Rattus norvegicus
Source: Reactome, Enrichment Map gene sets
Note: members projected from human orthologs

Genes (21):
- Ifngr2 (interferon gamma receptor 2)
- Mapk3 (mitogen activated protein kinase 3)
- Camk2d (calcium/calmodulin-dependent protein kinase II delta)
- Ifng (interferon gamma)
- Jak2 (Janus kinase 2)
- Ptpn6 (protein tyrosine phosphatase, non-receptor type 6)
- Stat1 (signal transducer and activator of transcription 1)
- Jak1 (Janus kinase 1)
- Socs1 (suppressor of cytokine signaling 1)
- Raf1 (Raf-1 proto-oncogene, serine/threonine kinase)
- Camk2b (calcium/calmodulin-dependent protein kinase II beta)
- Ybx1 (Y box binding protein 1)
- Ptpn2 (protein tyrosine phosphatase, non-receptor type 2)
- Mapk1 (mitogen activated protein kinase 1)
- Camk2a (calcium/calmodulin-dependent protein kinase II alpha)
- Prkcd (protein kinase C, delta)
- Camk2g (calcium/calmodulin-dependent protein kinase II gamma)
- Socs3 (suppressor of cytokine signaling 3)
- Ifngr1 (interferon gamma receptor 1)
- Sumo1 (small ubiquitin-like modifier 1)
- Pias1 (protein inhibitor of activated STAT, 1)

Identifier: 10185739
